# parturition (GO:0007567)

Organism: Homo sapiens
Source: miEAA, GO Annotations indirect mature

microRNAs (30):
- hsa-miR-675-5p
- hsa-miR-5698
- hsa-miR-122-5p
- hsa-miR-21-5p
- hsa-miR-4781-3p
- hsa-miR-744-3p
- hsa-miR-31-3p
- hsa-miR-21-3p
- hsa-miR-143-5p
- hsa-miR-142-3p
- hsa-miR-6501-5p
- hsa-miR-570-3p
- hsa-miR-4289
- hsa-miR-4742-3p
- hsa-miR-4430
- hsa-miR-181a-5p
- hsa-miR-338-3p
- hsa-miR-124-3p
- hsa-miR-6499-3p
- hsa-miR-486-5p
- hsa-miR-335-5p
- hsa-miR-4423-5p
- hsa-miR-504-3p
- hsa-miR-3135b
- hsa-miR-132-3p
- hsa-miR-587
- hsa-miR-664a-3p
- hsa-miR-3652
- hsa-miR-4466
- hsa-miR-6885-3p
